Organism: Homo sapiens
Source: UniBind robust binding sites (part 8 of 12)
Method: ChIP-seq peaks with a well-placed motif match, within 1000 bases of a transcription start site; from most of the collection's experiments

Genes with a site, most supported first, continued:
VSTM2A, ENSG00000288525, AC011228.2, ENSG00000230564, ENSG00000223559, RNU7-157P, ENSG00000237639, ENSG00000227397, AC092634.4, LINC02848, ENSG00000272693, ENSG00000229886, KCTD7, ENSG00000284461, ENSG00000235581, CALN1, ABHD11, CLDN3, CLDN4, PMS2P2, STAG3L1, RHBDD2, DTX2, ENSG00000289996, SEMA3D,
ZNF804B, FAM237B, GATAD1, TMBIM7P, GNGT1, TFPI2, ENSG00000234695, BET1, LMTK2, TRRAP, GJC3, AC004522.3, PILRB, ENSG00000235333, AGFG2, EPO, MOGAT3, LNCPRESS1, COL26A1, ENSG00000239486, MIR4467, POLR2J, AC005050.3, LOC105375440, TES,
ENSG00000279086, CTTNBP2, RNA5SP241, NDUFA5, ENSG00000292309, FLNC, TSPAN33, AC011005.4, ZC3HC1, ENSG00000270992, CPA2, CPA4, CPA1, ENSG00000277269, MESTIT1, WDR91, DGKI, ENSG00000289438, TMEM178B, AC005692.2, TRBV3-1, TRBV6-1, TRBV23-1, FAM131B-AS2, MIR6892,
LOC392145, ZNF862, ZNF775-AS1, AOC1, AC074257.1, AC006348.1, LOC105375587, ENSG00000218672, LOC105375594, LOC105375610, DLGAP2, LOC401442, ENSG00000254265, FAM66B, ENSG00000284698, MIR1322, AF131216.4, FAM86B1, AC145124.1, ENSG00000284724, RNU6-842P, PDGFRL, ENSG00000277466, FGL1, ENSG00000250316,
CSGALNACT1, NPM2, LGI3, CCAR2, ENSG00000253125, TNFRSF10A, TNFRSF10A-DT, ENSG00000253390, NKX2-6, AC012574.1, ENSG00000253100, MIR548H4, MIR6843, SCARA5, KIF13B, RBPMS, LOC128092250, AC124067.2, AC084024.3, STAR, HTRA4, ADAM32, ZMAT4, AC009630.2, AC009630.3,
POMK, ENSG00000289275, ENSG00000279881, ENSG00000253455, ENSG00000253702, AC064807.3, ALKAL1, AC022034.4, RNU6ATAC32P, ENSG00000270980, XKR4, PENK, PENK-AS1, LINC01606, ENSG00000287301, AC104051.1, SDCBP, AC022182.1, CLVS1, NKAIN3, ENSG00000285971, BHLHE22, BHLHE22-AS1, TRIM55, ENSG00000253623,
C8orf34, IL7, ENSG00000285744, RPS5P5, CHMP4C, SNX16, LINC02235, AC060765.1, ENSG00000233778, VIRMA, VIRMA-DT, INTS8, UQCRB, UQCRB-AS1, RGS22, POLR2K, AP001208.1, BAALC, ENSG00000236939, AC025370.1, ENSG00000253477, ENSG00000285982, ZFPM2, EXT1, SAMD12,
ENSG00000281641, COL14A1, HAS2, CASC8, EFR3A, KCNQ3, SLA, SLC45A4-AS1, AC025839.1, ZC3H3, RN7SKP175, AC067930.8, OPLAH, FBXL6, KIFC2, DDX11L5, ENSG00000233367, PTPRD, PTPRD-DT, TYRP1, ENSG00000289185, SAXO1, PLAA, AL162388.2, TMEM215,
SMU1, AQP3, AL356489.1, UBE2R2-AS1, ENHO, DCTN3, ARID3C, IL11RA, NPR2, ENSG00000288571, PAX5, FRMPD1, ENSG00000284116, FAM27C, RNA5SP283, LINC01410, AL512625.3, ADGRF5P1, ANKRD20A3P, ENSG00000290971, ZNF658, CEMIP2, LOC101927234, TRPM6, QNG1,
AL353743.2, KIF27P2, GAS1RR, NXNL2, AL390791.1, LINC03062, LINC01508, AL162585.1, ENSG00000229694, ENSG00000229530, ASPN, NINJ1, ENSG00000204352, ENSG00000290685, MIR3074, MIR27B, MIR24-1, ZNF782, SLC71A3P, ENSG00000159712, TMOD1, FOXE1, TBC1D2, ALDOB, ENSG00000270982,
FKTN, FKTN-AS1, AL359552.1, RNA5SP293, ENSG00000225513, SUSD1, ENSG00000285115, TNFSF15, PAPPA, ENSG00000226604, TLR4, ENSG00000285082, PSMD5, TRAF1, AL359636.1, MIR600, MIR601, PPP6C, AL162391.1, LMX1B, LMX1B-DT, ZBTB43, ZBTB34, URM1, AL158151.4,
ENSG00000226355, AL353803.2, LOC105376292, MIR6855, ENSG00000288956, PRDM12, QRFP, ENSG00000236658, FIBCD1, AL157938.4, AL160271.2, AL445645.1, SNORD24, ADAMTSL2, AC002101.1, LINC02247, ENSG00000232355, AL390778.2, GLT6D1, INPP5E, LINC01451, EGFL7, SNORA17B, TMEM141, ENSG00000272896,
LCN12, RNF208, EXD3, NOXA1, CACNA1B-AS2, CD99P1, MIR6089, LINC03112, GYG2, ARSD, SHROOM2, ENSG00000197582, ENSG00000237539, RAI2, BCLAF3, SAT1, SAT1-DT, LOC127933115, DMD, XK, AL121578.3, LOC124905176, CXorf38, MAOA, ENSG00000236751,
TIMP1, ZNF182, SPACA5, PORCN, PORCN-DT, RNU6-722P, KCND1, TFE3, ENSG00000286181, ENSG00000290184, GSPT2, FAM156A, AC233728.1, NBDY, ZXDA, ENSG00000233661, MTMR8, ZC3H12B, STARD8, GDPD2, LOC105373244, DLG3, MED12, MAGT1, TAF9B,
BRWD3, LOC124905202, CENPI, LOC100420247, TCEAL7, TCEAL1, RADX, RBM41, FRMPD3, MID2, PAK3, ENSG00000279601, SOWAHD, TMEM255A, LAMP2, MEMO1P4, XIAP, ENSG00000274775, ENSG00000290740, CCDC160, PLAC1, RTL8B, RTL8C, SMIM10L2A, SAGE1,
ENSG00000291054, IDS, GABRE, GABRA3, ZFP92, PNCK, ENSG00000284987, TKTL1, TEX28, SLC10A3, FAM3A, SPRY3, PRKY, ENSG00000289826, MIR6859-1, ENSG00000268903, DDX11L17, ENSG00000290385, MTCO2P12, MTATP8P1, MTATP6P1, ENSG00000278791, ENSG00000288531, TUBB8P11, AL645608.4,
LINC02593, AL390719.3, LINC01342, MIR200A, TTLL10-AS1, MIR6727, MIR6808, NDUFB4P8, ENSG00000272455, ENSG00000225905, ATAD3C, ENSG00000284740, ENSG00000290916, ENSG00000274481, ENSG00000269737, MMP23A, ENSG00000268575, ENSG00000215790, CFAP74, ENSG00000233542, PRKCZ, PRKCZ-DT, AL590822.2, PRKCZ-AS1, AL589739.1,
ENSG00000269896, PLCH2, AL139246.1, ENSG00000225931, ENSG00000228037, AC242022.2, AC242022.1, AL592464.2, AL592464.1, LOC124903825, AL589702.1, ACTRT2, PRDM16, MIR4251, AL008733.1, ENSG00000279839, AL590438.1, AL354743.1, ENSG00000276189, ENSG00000233304, AL805961.1, EEF1DP6, AL355602.1, AJAP1, ENSG00000283356,
ENSG00000264341, AL365255.1, MIR4689, ENSG00000226944, MIR4252, AL591163.1, ENSG00000237402, ENSG00000237728, ENSG00000225126, Z98884.1, EIF2S3P1, RPL27P3, MIR6728, ENSG00000238249, CA6, ENSG00000290109, SLC2A7, SLC2A5, MIR34A, ENSG00000289914, BX323043.1, RNA5SP40, AL928921.1, PIK3CD-AS1, ENSG00000233268,
ENSG00000271264, CTNNBIP1-AS1, AL357140.4, RBP7, PGAM1P11, CORT, AL354956.1, PEX14, AL139423.2, RN7SL614P, CIROZ, ENSG00000215785, MASP2, AL109811.1, ENSG00000253086, ANGPTL7, LINC01647, FBXO44, C1orf167-AS1, MIR6729, RN7SL649P, RNU6-777P, SNORA59A, RNU6ATAC18P, MIR6730,
AADACL3, CFAP107, HNRNPCL1, LRRC38, LOC107984918, ENSG00000215909, AL357873.1, KAZN-AS1, TMEM51-AS2, ENSG00000215720, FHAD1-AS1, CTRC, SLC25A34, ENSG00000237938, TMEM82, ENSG00000224321, ENSG00000234607, TBC1D3P6, ENSG00000275503, SRARP, CLCNKA, CLCNKB, FAM131C2P, AL451042.1, ARHGEF19-AS1,
ARHGEF19, AL109627.1, SPATA21, RNU1-1, AL137802.2, ENSG00000285853, AL137802.1, LINC01783, RNU1-6P, AL137798.1, ENSG00000236698, ENSG00000290849, MST1L, RNU1-5P, LOC107985101, LOC105376805, ENSG00000286898, LINC02783, PADI3, MIR3972, PADI4, PADI6, ENSG00000236648, AL357509.1, LINC01654,
ENSG00000230035, PAX7, TAS1R2, MIR4695, MIR1290, AL137127.1, AKR7L, ENSG00000270728, PLA2G2E, PLA2G2D, LINC01757, ENSG00000284710, ENSG00000226664, AL139254.1, ENSG00000236963, LOC124903871, AL139254.3, MUL1, CDA, PINK1-AS, ENSG00000236936, AL592309.2, ENSG00000186543, ENSG00000289715, ENSG00000285959,
WNT4, ENSG00000285873, MIR4418, C1QA, MIR6127, ENSG00000289692, LACTBL1, AL031428.1, ENSG00000229010, HTR1D, ENSG00000215381, TCEA3, LOC107984928, RPL11, ENSG00000229106, ENSG00000230703, IL22RA1, IFNLR1, NCMAP, ENSG00000264443, MIR6731, MIR4425, ENSG00000285823, ENSG00000233419, AL031280.1,
ENSG00000255054, RNU6-110P, ENSG00000252190, LOC124900433, SLC30A2, AL391650.2, FAM110D, ZPLD2P, SH3BGRL3, CD52, CRYBG2, LIN28A, ENSG00000224129, MIR1976, LOC124904769, ZDHHC18, ENSG00000289554, KDF1, RPL32P6, RPL18AP5, NPM1P39, ENSG00000225990, FCN3, CD164L2, FO393419.2,
FGR, PTAFR, SESN2, ENSG00000231468, RAB42, LOC124904809, AL357500.1, LINC01756, AL645944.2, LINC01648, AL137076.1, ENSG00000231251, AL161638.1, ENSG00000289710, MATN1, AL137857.1, LAPTM5, RN7SL371P, ENSG00000237329, LDC1P, ENSG00000284543, TINAGL1, ENSG00000229167, COL16A1, MIR4254,
SPOCD1, AL049795.2, DCDC2B, FAM167B, LCK, AC114489.1, ENSG00000279179, AL513327.1, A3GALT2, RN7SKP16, TLR12P, RNA5SP42, C1orf94, AL121988.1, GJA4, AL122010.1, LOC105378644, ENSG00000236274, CLSPN-AS1, EVA1B, AL591845.1, CSF3R, FTLP18, AC117945.1, LOC124904023,
LOC124904027, RNA5SP43, ENSG00000232273, DNALI1, ENSG00000237749, ENSG00000214141, ENSG00000227416, ENSG00000284623, ENSG00000273637, RHBDL2, MACF1, PABPC4-AS1, HEYL, NT5C1A, HPCAL4, BMP8B-AS1, ENSG00000287743, SLFNL1-AS1, ENSG00000213987, RNA5SP45, EDN2, AL445933.2, GUCA2B, RPS15AP8, CLDN19,
TMEM269, ATP6V0CP4, C1orf210, TIE1, SZT2-AS1, MIR6735, ENSG00000224751, KRT8P47, KLF17, ENSG00000227994, RNF220, MIR5584, SNORD38A, SNORD38B, RNU5E-6P, ENSG00000232369, ENSG00000232022, MKNK1-AS1, KNCN, NENFP1, CYP4B1, CYP4A27P, CYP4A22, PDZK1IP1, TAL1,
STIL, FOXE3, ENSG00000271355, LINC01738, AL691459.1, ENSG00000225028, ENSG00000226133, ENSG00000237180, AGBL4-AS1, ENSG00000215887, LOC105378710, RPS2P11, ENSG00000237130, MIR4421, MIR6500, C1orf185, ENSG00000213478, LINC01562, RPS2P8, AL162430.2, ENSG00000227742, SLC25A6P3, RNA5SP48, AL513218.1, ZYG11B,
RPS13P2, ENSG00000265815, ENSG00000227644, ENSG00000235563, ENSG00000277397, AL606760.2, AL355483.1, AL355483.2, ENSG00000226938, SLC25A3P1, DMRTB1, RNU7-95P, DIO1, LDLRAD1, AL357673.2, ENSG00000256407, ENSG00000287582, LINC02784, FAM151A, ENSG00000237453, TTC22, CIMAP2, AC096536.3, AL590440.1, ENSG00000199831,
PIGQP1, ENSG00000260971, FYB2, ENSG00000233216, TACSTD2, ENSG00000228121, C1orf87, LINC01748, LOC101926964, AC099791.3, ENSG00000223920, PATJ, ENSG00000271200, ENSG00000236646, L1TD1, ENSG00000213703, RNU7-123P, ENSG00000228056, AL445205.1, ENSG00000231622, ENSG00000224570, DYNLT5, C1orf141, DIRAS3, ARL5AP3,
ENSG00000234383, RPS7P4, RN7SL538P, PIN1P1, KRT8P21, ERICH3, AC099786.1, ENSG00000224149, ENSG00000213579, SNORD45C, LOC100418965, ACTG1P21, NEXN-AS1, DNAJB4, AC103591.3, AC099671.1, ENSG00000234108, AL138799.2, LOC101927434, ENSG00000242598, ENSG00000233008, ENSG00000229486, ENSG00000213540, DNAI3, MCOLN3,
BCL10, ENSG00000223653, ODF2L, CLCA4, ENSG00000224466, LOC105378831, ENSG00000230053, LOC105378842, ENSG00000289582, ENSG00000289712, AC099063.1, GBP6, AL391497.1, AC092805.1, AC091614.1, ENSG00000215873, ENSG00000241318, LPCAT2BP, BTBD8, C1orf146, GFI1, ENSG00000223896, RNU6-210P, ENSG00000225297, CHCHD2P5,
ABCA4, SLC44A3, RWDD3, RWDD3-DT, ENSG00000288810, AC104453.1, SNX7, ENSG00000280040, ENSG00000225169, GPR88, RPL7AP17, AC099670.3, ENSG00000236085, THAP3P1, ENSG00000230932, ENSG00000226822, ENSG00000251484, CELSR2, MYBPHL, AL355310.3, ENSG00000235045, AL158847.1, EPS8L3, ALX3, UBL4B,
AL358215.2, ENSG00000283999, CYMP-AS1, ENSG00000237415, CD53, LRIF1, AL360270.3, CIMAP3, RNU6-792P, TMIGD3, ADORA3, KCND3-IT1, LINC01750, CTTNBP2NL, AL603832.1, NUTF2P4, ENSG00000229020, RPS15P1, MTND5P20, RPS2P14, PHTF1, OLFML3, LOC100421116, BCAS2, TSPAN2,
NGF-AS1, AL049825.1, NGF, ENSG00000274468, ENSG00000232185, SLC22A15, AL136376.1, AL390066.2, ENSG00000177173, LINC02868, NEFHP1, FTH1P22, MIR942, ENSG00000279513, TENT5C, SPAG17, LOC105378930, TBX15, LOC105378933, AL139420.2, GAPDHP74, ENSG00000227205, ADAM30, NOTCH2, SEC22B,
NBPF26, NOTCH2NLR, ENSG00000226067, ENSG00000281741, LOC124904640, RNU1-114P, RNVU1-18, AC246680.1, H3-7, RNVU1-28, SRGAP2B, AC239860.4, CD160, LIX1L-AS1, RBM8A, ENSG00000280778, ENSG00000289565, NOTCH2NLA, ENSG00000287978, ENSG00000291242, ENSG00000289321, ENSG00000291243, NBPF12, RNU1-151P, AC242426.2,
LOC128071544, GJA5, RNVU1-7, NBPF11, ENSG00000232265, RNVU1-22, ENSG00000228626, AC245100.1, LOC124904403, RNVU1-1, RNVU1-2, MIR6077, RNVU1-3, RNVU1-27, NOTCH2NLB, ENSG00000274265, ENSG00000289614, SV2A, RN7SL480P, MIR4257, ENSG00000203804, ENSG00000289457, ENSA, LOC112268239, HORMAD1,
CTSS, ANXA9, AL592424.1, AL391069.1, SELENBP1, RNY4P25, RIIAD1, MRPL9, OAZ3, AL589765.4, THEM5, KRT8P28, LOC100131107, LCE3E, LCE3B, LCE3A, LCEP4, LCE2D, LCE2B, LCE2A, KPLCE, LCEP2, LCEP1, KPRP, LCE1E,
LCE1D, LCE1C, LCE1B, LCE1A, LINC01527, SPRR3, SPRR2E, SPRR2C, PGLYRP3, PGLYRP4, S100A9, ENSG00000237008, S100A8, S100A15A, S100A7A, S100A7P1, S100A7, S100A5, S100A4, S100A3, MIR8083, LOC343052, ENSG00000236327, RPS27, RNU6-179P,
NUP210L, MIR190B, RNU6-239P, ENSG00000278694, RNU7-57P, PSMD8P1, ENSG00000287064, PBXIP1, LENEP, AC234582.2, PKLR, MIR555, RNU6-106P, ENSG00000225082, ENSG00000223503, MIR6738, ARHGEF2-AS1, RAB25, SEMA4A, TMEM79, RHBG, AL365181.3, AL590666.3, MIR765, ETV3L,
LOC107985211, ENSG00000229961, ENSG00000286151, ENSG00000236731, FCRL3-AS1, ENSG00000236957, LOC105371458, ENSG00000226520, HMGN1P5, ENSG00000225670, ACKR1, VSIG8, AL590560.2, ENSG00000279430, LINC01133, RPL27AP2, AL121987.1, KCNJ10, KCNJ9, ATP1A2, CASQ1, COPA, NCSTN, NHLH1, RNU4-42P,
AL121985.1, ENSG00000235101, ENSG00000275801, CD244, ENSG00000213080, F11R, ARHGAP30, NECTIN4, FCER1G, MIR5187, MPZ, ENSG00000288670, RNU6-481P, RPS23P10, RN7SL466P, LOC100422526, MIR4654, C1orf226, UHMK1, CCDC190, RGS5-AS1, ENSG00000225122, RNA5SP63, ENSG00000225719, PBX1,
RXRG, PRELID1P7, LRRC52-AS1, RPS2P10, RPL21P27, AL358115.1, MIR3658, LOC100420658, ENSG00000203307, MIR921, CNN2P10, DUTP6, GPA33, RPS17P6, AL359962.1, RPS18P4, RCSD1, ENSG00000213063, KIFAP3, ENSG00000226967, Z97200.1, MIR1295A, MIR1295B, GM2AP2, MYOC,
ENSG00000233328, LOC100422549, ENSG00000236741, ENSG00000213060, ENSG00000229785, TNFSF18, ENSG00000230849, AL139142.1, ENSG00000270084, RNA5SP68, ENSG00000237249, ENSG00000181101, MIR488, BRINP2, ENSG00000213058, CLEC20A, TEX35, LOC101928866, ANGPTL1, ENSG00000289432, NPHS2, RNU5F-2P, ENSG00000227141, LINC02818, RPSAP16,
ENSG00000225857, ENSG00000251520, ENSG00000270711, MR1, AL358393.1, CACNA1E, AL355482.1, RPL18P2, ENSG00000233537, ENSG00000271269, ENSG00000224040, RNA5SP71, SHCBP1L, ENSG00000226570, KRT18P28, AL354953.1, ENSG00000289732, ENSG00000289099, AL078645.1, LOC100129573, SWT1, TRMT1L, HMCN1, ENSG00000228238, PTGS2,
ENSG00000273129, AL136372.2, ENSG00000150732, LOC647132, AL391645.1, CDC73, ENSG00000235748, ENSG00000237861, CRB1, NEK7, ENSG00000236278, ENSG00000227747, ENSG00000290125, RNU6-570P, ENSG00000229220, ENSG00000233827, ENSG00000213045, LOC124900414, INAVA, ASCL5, ENSG00000286600, TNNI1, LOC124904582, AC096677.2, AC092800.1,
ENSG00000235121, MIR1231, ENSG00000223774, SNORA70H, ENSG00000234678, AL691482.3, PTPN7, LOC100420423, ENSG00000226148, ENSG00000214796, ENSG00000224671, CHI3L1, FMOD, ENSG00000229652, SNORA77, LAX1, ENSG00000232917, KISS1, GOLT1A, ENSG00000226330, PIK3C2B, ENSG00000236779, ENSG00000240219, AL161793.1, RNA5SP75,
LOC124904585, ENSG00000235363, KLHDC8A, MIR135B, BLACAT1, RNU6-418P, LOC124900423, PM20D1, SLC26A9, AL713965.1, RAB7B, ENSG00000285417, RHEX, LOC124900428, AVPR1B, AVPR1B-DT, SRGAP2, MIR6769B, RPS14P1, ENSG00000226945, YOD1, PFKFB2, CR2, CR1L, CD46P1,
CDCA4P3, ENSG00000234219, MIR29B2, MIR29C, ENSG00000289071, AL356275.1, ENSG00000284237, ENSG00000224540, MIR4260, IRF6, ENSG00000289700, ST13P19, ENSG00000233455, IPO8P1, ENSG00000283952, AC105275.2, AL356310.1, NEK2, RN7SL344P, AL606468.1, ENSG00000224535, ENSG00000226036, TATDN3, RPS5P4, RPS28P2,
ENSG00000282718, LINC00538, ENSG00000213036, KRT18P12, ENSG00000250536, ENSG00000232809, AL450990.1, ENSG00000226013, LINC02869, ENSG00000226693, AC096644.3, ENSG00000226226, ENSG00000221571, LOC124900455, LINC02817, AL929091.1, AL359979.1, ENSG00000188460, RN7SKP49, ENSG00000229742, AKR1B1P1, ENSG00000234476, AC092811.1, ENSG00000289962, RNU6-1304P,
LEFTY3P, LEFTY1, AL117348.1, ENSG00000270598, ENSG00000289348, ENSG00000177770, ITPKB-IT1, ENSG00000228525, ENSG00000237193, ENSG00000227711, RNA5SP77, ZNF678, ENSG00000230005, WNT9A, LINC02809, MIR3620, ENSG00000227625, GJC2, MIR6742, TRIM17, H2BC27P, RNA5SP19, RNA5S6, RNA5S11, RNA5S12,
ENSG00000183929, FTH1P2, ENSG00000229840, ENSG00000288862, ENSG00000290037, AL160004.1, ENSG00000229367, LOC124904542, ENSG00000224407, CAPN9, RN7SL837P, MIR1182, RNU6-1211P, MAP10, RNU4-77P, AL122008.1, RPS15P2, AL355472.2, AL161640.2, AL161640.3, AL161640.1, AL160408.3, LINC02961, RN7SL668P, LINC02971,
ENSG00000227962, ENSG00000230026, MTCO3P46, ENSG00000235674, RPL35P1, MT1HL1, AL359259.1, RYR2, KRT18P32, AC093426.2, LOC105373223, CHRM3-AS2, ENSG00000234872, AL365184.1, ENSG00000215802, RPL23AP20, BECN2, ENSG00000213026, TUBB8P6, ENSG00000277099, LOC100129949, LOC100420879, CICP21, AL590483.1, RN7SL148P,
AL590483.2, ENSG00000289439, ENSG00000225401, RN7SKP55, RNU6-947P, RNU6-999P, KIF26B-AS1, ENSG00000232793, ENSG00000231612, ENSG00000227728, LINC01743, ENSG00000230813, ENSG00000229112, AL591623.1, RPL7AP82, ENSG00000235021, ENSG00000227953, ZNF695, ENSG00000228982, FGFR3P6, LOC100131465, ENSG00000227671, AC104335.1, NLRP3, OR2W5P,
GCSAML, OR2G2, OR6R1P, OR11L1, OR2W3, OR2L13, OR2M2, OR2T3, OR2T10, LYPD8, IL9RP2, RNA5SP298, MIR5699, DIP2C-AS1, AL157709.1, AL392083.2, AL513304.1, ENSG00000234170, LOC105376350, ENSG00000231743, LOC124902532, ENSG00000289597, PITRM1-AS1, LOC124902537, AL139280.1,
AL139280.2, AL356433.1, LINC02669, ENSG00000226005, AC022535.2, RNU6-163P, LINC00705, MANCR, ENSG00000291045, ENSG00000205488, CALML3, AL732437.1, LOC105376380, LOC105376381, ENSG00000228685, ENSG00000270427, ENSG00000232807, LOC124902573, MIR3155A, MIR3155B, ENSG00000238266, LINC00706, ENSG00000285845, LINC02642, ITIH5,
ENSG00000233990, ENSG00000289897, AL390835.1, ENSG00000271251, SFTA1P, LINC00710, ENSG00000280086, PROSER2-AS1, SEC61A2, AL731559.1, OPTN, ENSG00000289266, UCMA, ENSG00000225112, RNA5SP301, NUTF2P5, ENSG00000229751, FRMD4A, AL139405.1, ENSG00000228312, ITGA8, MINDY3, PTER, RNU2-18P, MRC1,
ENSG00000235020, LOC105376440, ENSG00000239539, MRM3P1, ENSG00000278650, ENSG00000289528, AL356113.1, ENSG00000289188, MYO3A, LOC101929073, GAD2, ENSG00000290434, FAM238A, ENSG00000236894, AL390961.1, ENSG00000290423, FAM238C, ENSG00000215409, ENSG00000213770, MKX, MPP7, ENSG00000282996, ENSG00000225976, RNU6-908P, LOC124902403,
RN7SL241P, CCND3P1, AL590068.1, ENSG00000290952, ENSG00000272381, LOC100505502, RPS4XP11, RNU7-22P, ENSG00000217094, CCDC7, ENSG00000286409, ENSG00000228816, ENSG00000223470, ELOBP4, RPL37P18, ENSG00000215184, ENSG00000213724, GJD4-AS1, ENSG00000227313, ENSG00000225355, ANKRD30A, ENSG00000275675, HSD17B7P2, ABCD1P2, ENSG00000225638,
ENSG00000290458, ENSG00000228755, CCNYL2, ENSG00000279239, ENSG00000277479, ENSG00000285712, FXYD4, ENSG00000223910, ENSG00000271173, ENSG00000226808, LINC00841, AL137026.1, ENSG00000277288, AL137026.3, AL356157.3, TMEM72, AL353801.2, RASSF4, TMEM72-AS1, AL353801.3, ENSG00000243349, ENSG00000277757, ENSG00000290529, ENSG00000236442, AL358394.1,
ENSG00000275312, ALOX5, LOC102724323, ENSG00000270434, ENSG00000289636, ANTXRL, LINC00842, GPRIN2, FAM245B, ENSG00000215097, GDF2, ANXA8, ENSG00000270369, ENSG00000226964, ENSG00000289143, ENSG00000289444, PTPN20CP, FRMPD2, ENSG00000248682, AC068898.1, WDFY4, RPL13AP19, AC035139.1, AC060234.3, MIR4294,
C10orf71, ENSG00000236208, SLC9A3P3, ENSG00000231588, AC022537.1, ENSG00000289270, DKK1, PRKG1-AS1, THAP12P3, AL355314.1, ENSG00000235810, ENSG00000232115, AC016396.2, ENSG00000183055, ENSG00000226557, AC026391.1, ENSG00000122872, TMEM26, TMEM26-AS1, AL451049.1, ENSG00000235816, ENSG00000235489, ENSG00000270754, RN7SL394P, TET1,
AL359844.1, ACTBP14, RPS12P17, LOC101928994, NEUROG3, LOC101929021, LOC124902444, ENSG00000224222, EIF4EBP2, ENSG00000280401, NODAL, ENSG00000230661, PRF1, TBATA, LINC02622, ENSG00000289739, CDH23-AS1, LOC105378355, C10orf105, ECD, FAM149B1, SYNPO2L, AGAP5, ENSG00000235316, GLUD1P3,
ENSG00000270808, ENSG00000280238, ZSWIM8-AS1, ENSG00000224195, ENSG00000213731, POLR3DP1, ENSG00000213525, DUSP29, DUSP13B, ENSG00000233313, AL589863.2, KCNMA1-AS1, ENSG00000213513, AL450306.1, AL391421.1, RN7SL284P, AL731555.1, AC012560.1, AC010163.3, ENSG00000259021, AL133481.3, SFTPA2, MBL3P, SFTPA1, ENSG00000278616,
ENSG00000280355, ENSG00000224886, ENSG00000214695, MBL1P, SFTPD, DPY19L2P5, ENSG00000279399, PLAC9, MAT1A, ENSG00000226659, AL390786.1, GHITM, AL603756.1, GPR15LG, CERNA2, LRIT1, RGR, ENSG00000278333, LOC124902473, OPN4, ENSG00000289258, FAM25A, RN7SL733P, MIR4678, IFIT2,
LOC124902477, ENSG00000232229, AL390862.1, ENSG00000234043, AL731553.1, ENSG00000105988, CYP26C1, ENSG00000226425, ENSG00000285846, CYP26A1, ENSG00000232805, ENSG00000237417, MYOF, ENSG00000235746, ENSG00000288526, AL136181.1, OPALIN, RNA5SP324, C10orf62, MIR1287, PYROXD2, MIR4685, AL513542.1, CPN1, PHB1P9,
CWF19L1, OLMALINC, ENSG00000289301, SEC31B, PAX2, PDZD7, LBX1, LINC02681, RNU2-43P, DPCD, MIR3158-1, MIR3158-2, GBF1, MIR146B, ACTR1A, ENSG00000213061, PTGES3P4, ENSG00000213277, RNU11-3P, ENSG00000273485, CALHM3, AL121929.1, AL121929.3, ENSG00000289972, COL17A1,
GSTO1, ENSG00000228261, CFAP58, CFAP58-DT, AL589166.1, LOC105378473, XIAPP1, ADD3, ADD3-AS1, ENSG00000289954, RN7SKP288, BTBD7P2, ACSL5, AL158212.5, LOC103344931, RNU6-709P, AC005383.1, AFAP1L2, ENSG00000279796, RPL15P13, PNLIPRP2, SPMIP5, HSPA12A-AS1, VAX1, SLC18A2-AS1,
LINC02674, GRK5-AS1, MIR4681, ENSG00000271353, RPS8P4, ENSG00000232823, AC063960.1, AC063960.2, RNU6-728P, HMX3, HMX2, AL357127.1, AL445237.1, NKX1-2, LHPP, ENSG00000214807, TEX36-AS1, FANK1-AS1, LOC124900294, PTPRE, AL157832.2, ENSG00000287997, CTAGE7P, AL139123.1, AL162274.1,
ENSG00000235010, ENSG00000229081, NKX6-2, ENSG00000224758, ENSG00000289039, ADGRA1, KNDC1, UTF1, CALY, PRAP1, ENSG00000254536, SCART1, CIMAP1A, ENSG00000289568, NLRP6, AC136475.3, PGGHG, IFITM5, ENSG00000255533, AC136475.5, AC136475.9, ANO9, RN7SL838P, AC138230.1, AC137894.1,
LMNTD2-AS1, CDHR5, SCT, DRD4, EPS8L2, ENSG00000279672, AP006621.2, MUC6, LINC02688, MUC5AC, MIR6744, AC091196.1, MOB2, KRTAP5-3, FAM99B, IFITM10, ENSG00000230834, SYT8, TNNI2, MIR4298, PRR33, TNNT3, AC132217.1, AC132217.2, INS-IGF2,
INS, MIR4686, TSPAN32, C11orf21, RNU6-878P, AC124057.1, TRPM5, ENSG00000276105, ENSG00000276494, COX6CP18, SLC67A1-AS, AC108448.1, MRGPRG, MRGPRG-AS1, AC109309.1, TRPC2, TRIM68, OR51A9P, OR52V1P, KRT18P58, OR52W1, CCKBR, ENSG00000270435, CAVIN3, DNHD1,
ENSG00000285338, TPP1, AC091564.6, ENSG00000255390, AC091564.5, ZNF214, NLRP14, SYT9, AC116456.1, TUB-AS1, C11orf16, MIR5691, AC079296.2, AP006259.1, ENSG00000289976, ENSG00000286959, USP47, AC009806.1, LINC00958, BMAL1, ENSG00000255088, ENSG00000255074, CALCB, CALCA, LINC02751,
ENSG00000254789, LINC02682, ENSG00000213785, RPL29P21, RPS2P40, AC124301.1, LINC02729, TPH1, MRGPRX4, ENSG00000255138, AC090099.1, SAA2, RNA5SP333, SAA2-SAA4, ENSG00000212789, SAA1, RNA5SP334, UEVLD, ENSG00000256282, IGSF22, PTPN5, MRGPRX6P, MRGPRX1, AC023078.1, MRGPRX11P,
MRGPRX10P, AC090707.2, SLC6A5, ENSG00000289944, CCDC179, ENSG00000255293, ENSG00000254465, ENSG00000255193, LUZP2, FIBIN, MIR8087, AC090791.1, ENSG00000255227, AL353699.1, ENSG00000254489, ENSG00000285283, ENSG00000273908, ENSG00000276530, ENSG00000277119, ENSG00000241950, CIR1P3, KRT18P14, WEE2P1, RAG1, ENSG00000254562,
LINC02759, RPL18P8, AC021723.2, ENSG00000255109, ENSG00000213697, AC068205.2, HSD17B12, CD82, CD82-AS1, AC010768.2, LINC02685, SYT13, ENSG00000254427, ENSG00000255267, ENSG00000255091, AC068385.1, FREY1, ENSG00000254871, MIR6745, DDB2, ENSG00000283338, MYBPC3, SPI1, RAPSN, RN7SL652P,
KBTBD4, NDUFS3, KF459542.1, AGBL2, ENSG00000254780, OR4X1, ENSG00000255551, ENSG00000254728, FOLH1, ENSG00000288177, ENSG00000255442, ENSG00000287538, PHKG1P3, PANK3P1, ENSG00000255110, ENSG00000213604, ENSG00000254722, ENSG00000166693, LRRC55, APLNR, ENSG00000254979, SLC43A3, AP002893.1, SMTNL1, SERPING1,
MIR130A, YPEL4, BTBD18, CTNND1, OR5BA1P, VN2R9P, OR9Q1, OR10Q1, ENSG00000288788, ENSG00000254799, OR4D6, OR4D9, RN7SKP192, MS4A12, LINC00301, MS4A10, AP000777.1, CCDC86-AS1, SLC15A3, CD6, ENSG00000279549, ENSG00000279246, ENSG00000279878, RPLP0P2, MIR6746,
BEST1, RPS2P37, SCGB1D1, SCGB1D2, SCGB2A2, ENSG00000254454, AP003064.1, AP003064.2, AP001363.1, GNG3, TTC9C, ZBTB3, TMEM223, MIR6514, CHRM1-AS1, SLC22A6, SLC22A8, SLC22A25, ENSG00000256847, LGALS12, PLAAT4, AP000753.1, RNU6-45P, AP006333.2, FERMT3,
AP001453.2, LOC102723878, CCDC88B, MIR1237, LINC02723, LINC02724, AP005273.1, ENSG00000237363, SLC22A11, SLC22A12, ENSG00000289058, MAP4K2, RPS16P6, MIR192, MIR194-2, MIR194-2HG, MIR6750, MIR6749, PPP2R5B, GPHA2, MAJIN, MIR6879, CATSPERH, MIR6751, SPDYC,
ENSG00000255200, SLC22A20P, AP000769.2, ENSG00000278217, MASCRNA, TALAM1, ENSG00000279093, KCNK7, MIR4690, SIPA1, MIR4489, OVOL1, AP001266.1, CTSW, TSGA10IP, CATSPER1, AP006287.3, AP001107.2, CD248, NPAS4, ENSG00000256349, AP002748.6, ENSG00000250105, RNU4-39P, RN7SL12P,
ENSG00000213409, RHOD, ENSG00000179038, AP003419.2, RNU6-1238P, TBC1D10C, MIR6752, CDK2AP2, ENSG00000289343, CABP2, ENSG00000283257, AP003385.3, ALDH3B2, ENSG00000285537, ENPP7P7, MIR7113, MIR4691, ENSG00000289908, AP000808.1, AP003071.4, MIR3164, MYEOV, ENSG00000260877, IFITM9P, ENSG00000259854,
LINC02953, AP000439.3, LINC01488, FGF3, AP007216.1, AP003555.2, ENSG00000254902, AP000879.1, PPFIA1, ENSG00000289074, AP001271.1, SHANK2-AS1, ENSG00000236262, SHANK2-AS3, MIR3664, AP003783.1, ACTE1P, MIR6754, KRTAP5-7, KRTAP5-8, KRTAP5-9, KRTAP5-10, AP000867.5, KRTAP5-14P, KRTAP5-11,
UNC93B6, ENSG00000254593, IL18BP, TOMT, FOLR3, ENSG00000256518, FOLR3P1, ENSG00000228286, LOC401703, ENSG00000255672, ENSG00000274664, ENSG00000256633, MIR139, AP003065.2, RPS12P20, AP002761.2, P2RY2, LOC124902709, AP002761.4, ENSG00000256347, ENSG00000256448, PLEKHB1, DNAJB13, AP003717.1, ENSG00000212961,
POLD3, ENSG00000279353, ENSG00000227615, ENSG00000286943, NEU3, OR2AT2P, SLCO2B1, ZDHHC20P3, ENSG00000279117, AP001972.2, AP002815.1, ENSG00000255326, MOGAT2, AP001922.3, PPP1R1AP1, AP000785.1, LINC02761, AP001189.5, AP001189.4, ENSG00000204529, ENSG00000290785, AP003119.1, ENSG00000254988, OMP, GDPD4,
ENSG00000224829, ENSG00000227376, ENSG00000219529, THRSP, ENSG00000288538, AP003086.1, COPS8P3, AP002768.1, MIR708, MIR4300HG, SNORA70E, ENSG00000254522, LOC100420800, LOC124902727, ENSG00000254897, ENSG00000254479, ENSG00000254502, HIKESHI, CCDC81, MIR3166, RNU6-16P, FAT3, AP003718.1, LINC02746, ENSG00000290774,
MTNR1B, ENSG00000278953, VSTM5, IZUMO1R, PIWIL4, CWC15, KDM4D, LOC100420801, ENSG00000256779, LOC100420803, SESN3, MIR1260B, LOC643381, PGR, ENSG00000282728, RPS6P17, MMP20, MMP10, ENSG00000256035, CASP4, ENSG00000255430, SLN, C11orf65, RNA5SP349, ENSG00000255210

Transcription factor: MYCN (MYCN proto-oncogene, bHLH transcription factor)
